Organism: Mus musculus
Source: miEAA, GO Annotations indirect mature

microRNAs (24):
mmu-miR-15a-5p, mmu-miR-30e-5p, mmu-let-7b-5p, mmu-miR-223-3p, mmu-miR-466i-5p, mmu-miR-466l-5p, mmu-miR-7578, mmu-miR-143-3p, mmu-miR-296-3p, mmu-miR-9-5p, mmu-miR-503-5p, mmu-miR-124-3p, mmu-miR-340-5p, mmu-miR-26a-5p, mmu-miR-758-3p, mmu-miR-181a-5p, mmu-miR-298-5p, mmu-miR-466d-5p, mmu-miR-7b-5p, mmu-miR-324-3p, mmu-miR-466k, mmu-miR-24-3p, mmu-miR-1a-3p, mmu-miR-133a-3p

microRNA set: estrous cycle (GO:0044849)
